irondeficiency
Homo sapiens, Harmonizome dataset GeneRIF Biological Term Annotations

Set type: biological term
Association: gene-biological term associations from literature-supported statements describing functions of genes
Measurement: association by literature curation

Genes (8):
HFE, TFR2, TF, TFRC, ACO1, BMP2, HJV, TMPRSS6
